# foam cell differentiation (GO:0090077)

Organism: Homo sapiens
Source: miEAA, GO Annotations indirect mature

microRNAs (10):
hsa-miR-132-5p hsa-miR-4446-5p hsa-miR-204-5p hsa-miR-623 hsa-miR-4755-5p hsa-miR-211-5p hsa-miR-6832-3p hsa-miR-19b-3p hsa-miR-3119 hsa-miR-5006-3p
